# orientation

Organism: Homo sapiens
Source: Harmonizome dataset GeneRIF Biological Term Annotations
Set type: biological term
Association: gene-biological term associations from literature-supported statements describing functions of genes
Measurement: association by literature curation

Genes (122):
- SLC6A4 (solute carrier family 6 member 4)
- DIO3OS (DIO3 opposite strand upstream RNA)
- S100A13 (S100 calcium binding protein A13)
- KIT (KIT proto-oncogene, receptor tyrosine kinase)
- TAPBP (TAP binding protein)
- SLC6A3 (solute carrier family 6 member 3)
- LIF (LIF interleukin 6 family cytokine)
- BCAT2 (branched chain amino acid transaminase 2)
- GPSM2 (G protein signaling modulator 2)
- APOE (apolipoprotein E)
- FOS (Fos proto-oncogene, AP-1 transcription factor subunit)
- CYP2C9 (cytochrome P450 family 2 subfamily C member 9)
- NEWENTRY
- FEN1 (flap structure-specific endonuclease 1)
- LEPR (leptin receptor)
- PARD3 (par-3 family cell polarity regulator)
- ABCC1 (ATP binding cassette subfamily C member 1 (ABCC1 blood group))
- CYP2D6 (cytochrome P450 family 2 subfamily D member 6 (gene/pseudogene))
- SLC4A4 (solute carrier family 4 member 4)
- SELP (selectin P)
- LAT (linker for activation of T cells)
- ALOX5 (arachidonate 5-lipoxygenase)
- FYN (FYN proto-oncogene, Src family tyrosine kinase)
- DLG1 (discs large MAGUK scaffold protein 1)
- LIMK1 (LIM domain kinase 1)
- OPRK1 (opioid receptor kappa 1)
- MYL2 (myosin light chain 2)
- NF2 (NF2, moesin-ezrin-radixin like (MERLIN) tumor suppressor)
- EGF (epidermal growth factor)
- SIAH1 (siah E3 ubiquitin protein ligase 1)
- WNT5A (Wnt family member 5A)
- HMGB1 (high mobility group box 1)
- SLC19A1 (solute carrier family 19 member 1)
- MARK2 (microtubule affinity regulating kinase 2)
- TAPBPL (TAP binding protein like)
- DCX (doublecortin)
- CYP19A1 (cytochrome P450 family 19 subfamily A member 1)
- CYBB (cytochrome b-245 beta chain)
- TAMALIN (trafficking regulator and scaffold protein tamalin)
- HSD17B3 (hydroxysteroid 17-beta dehydrogenase 3)
- SUMO1 (small ubiquitin like modifier 1)
- COMT (catechol-O-methyltransferase)
- GJB2 (gap junction protein beta 2)
- NR3C1 (nuclear receptor subfamily 3 group C member 1)
- CDC42 (cell division cycle 42)
- TP53 (tumor protein p53)
- PRKAA1 (protein kinase AMP-activated catalytic subunit alpha 1)
- SMPD2 (sphingomyelin phosphodiesterase 2)
- CA2 (carbonic anhydrase 2)
- HSD11B1 (hydroxysteroid 11-beta dehydrogenase 1)
- SLC2A1 (solute carrier family 2 member 1)
- EIF2AK2 (eukaryotic translation initiation factor 2 alpha kinase 2)
- APOA5 (apolipoprotein A5)
- SULT2B1 (sulfotransferase family 2B member 1)
- GSTA1 (glutathione S-transferase alpha 1)
- PRKCI (protein kinase C iota)
- ETFA (electron transfer flavoprotein subunit alpha)
- PARP9 (poly(ADP-ribose) polymerase family member 9)
- FCGR3A (Fc gamma receptor IIIa)
- NUP62 (nucleoporin 62)
- TOR1A (torsin family 1 member A)
- TLN1 (talin 1)
- IGF1 (insulin like growth factor 1)
- ABL1 (ABL proto-oncogene 1, non-receptor tyrosine kinase)
- OXTR (oxytocin receptor)
- DTX3L (deltex E3 ubiquitin ligase 3L)
- CRYAA (crystallin alpha A)
- CRYAB (crystallin alpha B)
- PPP4C (protein phosphatase 4 catalytic subunit)
- MVD (mevalonate diphosphate decarboxylase)
- TRIM5 (tripartite motif containing 5)
- ITGB1 (integrin subunit beta 1)
- SLK (STE20 like kinase)
- RELN (reelin)
- PARD6B (par-6 family cell polarity regulator beta)
- CD44 (CD44 molecule (IN blood group))
- NPC1 (NPC intracellular cholesterol transporter 1)
- TLR7 (toll like receptor 7)
- CHRFAM7A (CHRNA7 (exons 5-10) and FAM7A (exons A-E) fusion)
- MTDH (metadherin)
- HPX (hemopexin)
- IFI16 (interferon gamma inducible protein 16)
- CBL (Cbl proto-oncogene)
- JUN (Jun proto-oncogene, AP-1 transcription factor subunit)
- CACNA1B (calcium voltage-gated channel subunit alpha1 B)
- POMT1 (protein O-mannosyltransferase 1)
- IGF1R (insulin like growth factor 1 receptor)
- MAPK1 (mitogen-activated protein kinase 1)
- ST6GAL1 (ST6 beta-galactoside alpha-2,6-sialyltransferase 1)
- FAU (FAU ubiquitin like and ribosomal protein S30 fusion)
- PIK3CA (phosphatidylinositol-4,5-bisphosphate 3-kinase catalytic subunit alpha)
- ACVRL1 (activin A receptor like type 1)
- FGFR3 (fibroblast growth factor receptor 3)
- MET (MET proto-oncogene, receptor tyrosine kinase)
- TMF1 (TATA element modulatory factor 1)
- PXN (paxillin)
- APOA1 (apolipoprotein A1)
- CYLD (CYLD lysine 63 deubiquitinase)
- SELE (selectin E)
- DNASE1 (deoxyribonuclease 1)
- MGRN1 (mahogunin ring finger 1)
- ITGA3 (integrin subunit alpha 3)
- SRC (SRC proto-oncogene, non-receptor tyrosine kinase)
- RPGR (retinitis pigmentosa GTPase regulator)
- KCNB1 (potassium voltage-gated channel subfamily B member 1)
- BRCA1 (BRCA1 DNA repair associated)
- MAPK14 (mitogen-activated protein kinase 14)
- HSD17B1 (hydroxysteroid 17-beta dehydrogenase 1)
- IAPP (islet amyloid polypeptide)
- CHRNA7 (cholinergic receptor nicotinic alpha 7 subunit)
- SPTA1 (spectrin alpha, erythrocytic 1)
- SHH (sonic hedgehog signaling molecule)
- UBE2I (ubiquitin conjugating enzyme E2 I)
- PTEN (phosphatase and tensin homolog)
- AQP4 (aquaporin 4)
- APOH (apolipoprotein H)
- COL1A1 (collagen type I alpha 1 chain)
- SLC4A1 (solute carrier family 4 member 1 (Diego blood group))
- PRLR (prolactin receptor)
- AQP1 (aquaporin 1 (Colton blood group))
- RANBP2 (RAN binding protein 2)
- TOP1 (DNA topoisomerase I)
